Gene set: Exanthema
Species: Homo sapiens
Database: Harmonizome dataset DisGeNET Gene-Phenotype Associations
Link: https://www.disgenet.org/browser/0/1/0/C0015230
Set type: phenotype
Association: gene-phenotype associations curated from genetic association studies
Measurement: genetic association by data aggregation from genome-wide association and other genetic association studies

Genes (242):
CD34, IL1RN, COX4I2, HLA-DRB1, IGLL1, CTLA4, SMN2, TSLP, TNFRSF11A, SLC1A3, LGALS9, CKB, LACC1, ENOSF1, IL33, MRPL28, NAT2, GJB3, BLNK, CDKN2B, SYP, STAT1, GJA1, ADNP, LRRC8A,
CYBB, DNASE1L3, PIK3CG, IL17F, CASP3, SMARCB1, IL2, A1BG, SDHC, SERPINB4, GH1, PTPN22, IL10, FGA, IL17RA, PRTN3, APOA1, ACTB, SDHB, PTEN, RFXANK, CXCL10, CYP27B1, SDHA, ARID4B,
TCF3, XRCC1, IL9, CFTR, MMP2, JAK3, IL17RC, PIK3CD, NQO1, IL22, PGRMC1, UBASH3A, ENO1, GLUL, ZAP70, SPRTN, NLRP12, CCL22, KMT2A, PIK3CA, HAVCR2, ALPP, HLA-A, RBM45, IFNG,
GJB4, ABCC6, IDH1, TIRAP, MPO, POMP, ERCC2, ERCC5, EREG, BCL6, IL6, NOD2, IL1B, CCL17, TNFRSF1A, EIF4EBP1, SLC6A19, HPGDS, DIRAS3, PAEP, ASPN, ADAM11, PSMB9, IL21, CD28,
BST2, TRIM21, SIRT6, CD274, LHCGR, TP53, KRT5, HMGB1, CYP2E1, B2M, IFIH1, FBN1, MAPK14, GNRH1, SERPING1, NLRC4, RAG1, IKBKG, IL5, CD79B, PIK3R1, PSMB4, CCL27, CTSK, RHOH,
FAM20A, CXCL8, PDCD1, LMBRD1, EGFR, SST, CSF3, NXT1, HLA-DPA1, IL36R, MMP9, AR, MIF, TNFSF11, EGF, PDGFRA, CYP2C9, SATB2, NAE1, TNF, HLA-DPB1, TGFA, ABCB1, SAE1, CD1A,
C1QA, DMP1, NAXD, BRAF, SDS, HLCS, MUC16, MTRR, GATA1, MECP2, TEK, LDHB, AMBN, NLRP3, DLX4, TNFRSF11B, UNC13D, ERCC3, KDSR, BTK, STAT3, TRAF3IP2, PLAAT4, IDH2, SMN1,
LYZ, ODAM, TNFRSF1B, AKT1, CD68, CD44, AK2, CCN1, SMARCAD1, RFX5, CPA1, TRPS1, ADAMTS1, SDHD, KIT, RECQL4, PTGS2, IL17A, PSMB8, TGFB1, CIITA, CSTA, SOD1, GNLY, SMUG1,
ENPP1, NPHS1, IFNA13, RUNX2, OPA1, BTD, LGALS3, ERCC4, IFNA1, MVK, GPT, CCL11, ABCB11, MEFV, CFP, SLC22A1, SPINK5, RFXAP, LBR, CCR4, PIK3CB, IAPP, HSPA8, IL4, DSG1,
DCLRE1C, KRAS, RAG2, PHB1, CRYZ, CARD14, TPI1, AREG, PTH, PTHLH, HLA-B, IL2RG, CLEC7A, CD79A, PTH1R, SUB1, TNFRSF8
